GO term: autophagosome lumen
Species: Rattus norvegicus
Database: Gene Ontology annotations
Description: The volume enclosed within the autophagosome double-membrane.
Identifier: GO:0034423
Synonyms: autophagic vacuole lumen
Parent terms: is a vacuolar lumen; part of autophagosome
Aspect: cellular component
Evidence codes: IEA electronic annotation

Genes annotated directly (1):
- Dapk2 (death-associated protein kinase 2): located in, IEA
